# Metabolic Bone Disorder

Organism: Homo sapiens
Source: Enrichr library DisGeNET
Set type: genes associated with a disease
Resource: https://www.disgenet.org

Genes (32):
ADCY10, ALPL, ANKRD11, CA2, COL1A1, CTC1, CYP27A1, CYP2R1, DHCR7, DKK1, ESR1, GC, GLB1, GREM1, HCAR2, IGF1, IL6, KCNMA1, KDM4B, KDM6B, LEP, LRP2, MAGEC3, MMP2, P3H1,
PHEX, PHOSPHO1, PTH, SERPINF1, SLC20A1, TNF, VEGFA
